Set: MTOR
Species: Homo sapiens
Database: Harmonizome dataset PhosphoSitePlus Substrates of Kinases
Description: mechanistic target of rapamycin (serine/threonine kinase). The protein encoded by this gene belongs to a family of phosphatidylinositol kinase-related kinases. These kinases mediate cellular responses to stresses such as DNA damage and nutrient deprivation. This protein acts as the target for the cell-cycle arrest and immunosuppressive effects of the FKBP12-rapamycin complex. The ANGPTL7 gene is located in an intron of this gene. [provided by RefSeq, Sep 2008] (NCBI Entrez Gene Database, 2475)
Link: http://www.ncbi.nlm.nih.gov/gene/2475
Set type: kinase
Association: substrate-kinase associations from low-throughput or high-throughput phosphoproteomics data
Measurement: association by data aggregation

Genes (81):
MAPKAP1, TAF3, STAT3, NFRKB, PHLDB1, MYCN, PATL1, WNK1, SQSTM1, AFAP1, HSF1, ZNF768, DDX18, AKT1S1, PHLDB2, RPS6KB1, TBC1D10B, CHFR, MAF1, SGK1, MAP1B, NES, WASHC2A, DUSP10, RPTOR,
AKT1, OXSR1, FOXK2, SMCR8, EHMT2, NUP188, MCL1, BRD9, UBR4, STK4, FLNA, ATXN2L, RC3H1, FSAF1, AMBRA1, POLR2A, NFATC4, GRB10, IRS1, DPYSL3, CUX1, TOPORS, ELL, DLG5, JUN,
WIPI2, AHNAK, RPRD1B, ULK1, FBXW8, EIF4EBP2, APBA3, BAG3, FOXK1, DNMT1, ANKRD17, IRS2, ISCU, SRRM2, FASN, MTOR, EIF4EBP1, MYC, LARP1, SRRM1, NUMA1, ARHGAP29, DEPTOR, EIF4G1, AKAP11,
DENND2B, SZT2, EEF2K, DAP, PTPN13, CDC42BPB
